GO term: negative regulation of low-density lipoprotein particle clearance
Species: Canis lupus familiaris
Database: Gene Ontology annotations
Description: Any process that decreases the rate, frequency or extent of low-density lipoprotein particle clearance. Low-density lipoprotein particle clearance is the process in which a low-density lipoprotein particle is removed from the blood via receptor-mediated endocytosis and its constituent parts degraded.
Identifier: GO:0010989
Parent terms: is a negative regulation of lipoprotein particle clearance; is a regulation of low-density lipoprotein particle clearance
Regulates: negatively regulates low-density lipoprotein particle clearance
Aspect: biological process
Evidence codes: IBA biological aspect of ancestor; IEA electronic annotation

Genes annotated directly (3):
- APOC3 (apolipoprotein C3): involved in, IEA; IBA
- IL19 (interleukin 19): involved in, IEA
- MYLIP (myosin regulatory light chain interacting protein): involved in, IEA
